GO term: lipoate biosynthetic process
Species: Drosophila melanogaster
Database: Gene Ontology annotations
Description: The chemical reactions and pathways resulting in the formation of lipoate, 1,2-dithiolane-3-pentanoate, the anion derived from lipoic acid.
Identifier: GO:0009107
Synonyms: lipoate anabolism; lipoate biosynthesis; lipoate formation; lipoate synthesis; lipoic acid anabolism; lipoic acid biosynthesis
Parent terms: is a fatty acid biosynthetic process; is a lipoate metabolic process; is a sulfur compound biosynthetic process
Aspect: biological process
Evidence codes: IBA biological aspect of ancestor; IEA electronic annotation; IMP mutant phenotype; ISS sequence or structural similarity

Genes annotated directly (2):
- Las (Lipoic acid synthase): involved in, IMP PMID:32648369; IEA; IBA
- Lipt2 (Lipoyl(octanoyl) transferase 2): involved in, IMP PMID:42528155; ISS
